# OTP (orthopedia homeobox)

Organism: Homo sapiens
Source: ChEA3 tissue library, pancreas
Content: genes co-expressed with the factor in samples of this tissue

Co-expressed genes (300):
FOXN4, CNTN2, RP11-546B8.6, LBX1, RP11-358N4.3, DUX4L18, REXO1L2P, DUX4L19, FAM90A24, DRD5P2, FAM90A23, DUX4L25, MZB1, PPP1R26P5, SAPCD2P4, CLEC18C, DUX4L16, SAPCD2P1, CICP19, FAM90A12, RP11-427G18.1, USP17L9P, ANHX, SLC38A9, EVX2,
POTEB3, KNCN, GPR31, ABHD17AP7, DUX4L8, FAM90A10, GRAMD4P1, CDC27P3, CSPG4P4Y, DUX4L17, SPPL2C, RP11-548K12.13, DUX4L46, RIMBP3, DUX4L26, BBS5, GOLGA8DP, RP11-69H7.2, AC009299.5, TLX2, CHRNA4, FAM197Y8, AC007322.7, BCRP2, SPDYE15,
ELOA2, MTCO1P1, RP11-56P9.10, RP11-192H23.4, TUBB1P2, BCAP31P2, CLEC18A, GAS2L1P1, IFNL4, PPP1R26P3, TSSC2, LRRTM4, ACTL7B, FAM231A, OTOF, RP11-822E23.5, AC010141.6, PRM2, GTF2IP13, ZIC4, TMEM132E, SPATA31D4, SEMA5B, AQP7, RP11-583F24.4,
RP11-24M17.5, RP11-564C4.4, CABP2, LELP1, TSPY3, FOXN1, RP11-775L16.1, RILPL2, AC009299.4, KRT3, RHBDL3, METTL21A, RFX4, BSNDP4, ABCG4, MFRP, GPR139, GDF2, GU182352.1, DUX4L4, DUX4, AC005034.2, FYB2, NANOS2, OTOG,
RP11-483E23.4, LRTM2, SHANK1, GOLGA8K, CLXN, OPN4, MYOD1, AC008132.13, GRAMD4P4, ADAMTS7P1, OLIG2, CES3, LYZL6, SRRM4, NOS2P1, RP11-19P22.7, PATE2, C1QTNF9, IGHV3-75, AMDHD1, LPAL2, NCAN, SLC25A40, SLC20A1P3, ACSM5P1,
DNM1P34, C12orf60, KRT71, POM121L12, TSPY11P, C15orf40, CT476828.20, ADAM6, PNMA8B, AIRE, RP3-359N14.1, CHAT, AF238378.7, SUCLG2P4, MS4A4E, MED9, OR10N1P, RP11-294C11.9, GSG1L, RP11-10O17.1, CAPS2, CICP26, ST6GALNAC2P1, STARP1, NOBOX,
ELOA3P, AC006335.10, CABP1, MRGPRX4, FAR2P1, ELL2P2, ADH4, TBC1D29P, PHKG1P1, RP11-554D14.1, CICP13, CLEC4E, MYO5BP3, FEM1AP4, SLC22A20P, DLGAP2, BX004987.1, PRDM13, FEM1AP3, CICP11, PAX3, AC009947.2, DNM1P51, TBC1D3JP, GADL1,
GS1-388B5.6, KIR3DX1, FAM8A2P, OR2M5, SKOR1, LINC02898, AC118758.1, BPIFB6, ADAMTS7P3, SPAG11A, CACNA1G, ST8SIA1, HTR3D, SCN4A, SIRPB1, PLA2G2F, PCDH8P1, ZAN, CDH16, GARRE1, CSPG4P10, KLK3, C4BPB, CECR2, RP11-368M16.10,
KLF8, USP17L2, KRTAP2-1, FAM182B, TMEM235, RP11-74M13.4, CYP4F9P, DNAH11, SLC14A2, CCDC140, PWWP2AP1, DMRTB1, CDY17P, RP11-726G1.1, SPATA31C1, RP11-308D16.2, LIM2, LMAN1L, MYO15A, RP5-947P14.2, TSPY2, TTC34, RP11-395C17.1, SPATA31E2P, MYF5,
ANKLE1, MOXD2P, SKOR2, KCNJ12, SLC6A5, CICP1, FAM27E3, TRH, GOSR1, ZFPM2, POU3F2, OR2H1, HCG4P8, SLC22A2, CLUHP1, ARL10, AC007322.1, CNN2P7, KRTAP10-5, KRT28, ROCK1P1, RP11-241I20.4, BCRP3, LPO, UROC1,
WDR89, RP11-347H15.1, RAX, RP11-1023L17.2, FRMD1, NPAP1P6, FOXI2, TBPL2, MRPS5, KRT77, ARL17A, RP11-763B22.7, CDH8, REXO1L1P, CCDC27, GARIN3, ZNF200, TTTY25P, CSPG4P13, SSPOP, TTC7B, FAM90A28P, MTCO3P39, EPS15P1, OR11A1,
LILRB5, FAM181A, RP11-395L14.13, MAGED4, PATE4, SLC7A15P, MAB21L4, OR4B1, IL6RP1, AC103564.6, CHRND, TSPY23P, RP5-1063M23.3, DBX1, DUX4L32, CAMKV, RP11-12A20.6, RP11-285M22.2, KCNT1, PRR23B, ZNF705G, SOX14, CICP8, PRAMEF22, AZGP1P1
